# metanephric nephron tubule morphogenesis (GO:0072282)

Organism: Mus musculus
Source: miEAA, GO Annotations indirect mature

microRNAs (9):
- mmu-miR-146a-5p
- mmu-miR-1a-3p
- mmu-miR-219a-5p
- mmu-miR-23b-3p
- mmu-miR-297a-5p
- mmu-miR-340-5p
- mmu-miR-34b-5p
- mmu-miR-7b-5p
- mmu-miR-9-5p
